# EOMES (eomesodermin)

Organism: Homo sapiens
Source: ChEA3 tissue library, endocrine glands
Content: genes co-expressed with the factor in samples of this tissue

Co-expressed genes (300):
TRBV7-9, KRT8P40, RP11-216N14.5, KRT18P39, SLC6A19, RP11-89B16.2, TSBP1, ADORA2BP1, NPAP1P6, OR7E105P, RP11-126O22.11, CICP8, SPACA1, SLC22A14, RFPL4AP1, FAM90A17, AIFM1P1, GAGE12C, GAGE12D, OR4A16, TTC39DP, RP11-219G17.6, CALHM3, MTND1P20, SRY,
HMX2, ODF4, IL13, DNM1P49, SSU72L5, SSU72P6, SMPD4P2, RP11-163O19.11, OR11K2P, AC010522.1, AC006509.4, UCMA, CEACAM18, TPT1P11, KRT17P1, CICP23, PRR30, SSU72L4, OR2M5, KARS1P1, KRT74, CTC-360J11.4, OR2J4P, NBPF7P, RP11-1060J15.5,
RP11-716A19.3, POM121L12, RP11-564C4.4, THUMPD1P1, OR2M7, CICP11, RP11-345P4.11, PGAM4P2, KIR3DP1, BCRP6, RP11-536P16.4, TTTY25P, CTD-3148I10.9, UNC93B2, RP11-433P17.1, AC011406.2, IGLV3-13, AK4P5, AKR1B1P6, RP11-347C12.12, CIMAP1D, TMEM256P1, TRIM43, GOLGA8EP, FECHP1,
AP000350.8, CYP2A7P1, RP11-344L13.1, AC092159.1, FO538757.2, KRTAP10-7, PRELID3BP10, CT45A1, SLC32A1, RP13-1056D16.2, KRTAP10-3, CYP2C59P, RP11-414H17.2, RP11-536P16.8, USP17L22, AC009237.10, CTC-523E23.10, RP11-4M23.4, RP11-90H3.1, RPL7P25, PRAMEF6, AC069282.6, CICP22, PDLIM1P3, POTED,
SP9, RP11-241F15.5, YPEL5P2, HMGN2P30, KIR2DS4, TECRP2, CFAP77, AC007322.3, AC010141.1, VSTM2B, KRTAP6-3, RP11-56P9.10, RP11-356C4.6, SPACA3, USP17L16P, CTD-3236F5.1, RBPJP6, NUDT19P5, RP11-371E8.2, RPL23AP4, RP11-1378G18.1, RP1-290I10.2, RNF151, IMPDH1P11, ABC14-864958H18.2,
H2BW2, RPS24P16, RP11-293B20.2, ZFRP1, RP11-640N20.8, PYDC1, RP11-281O15.7, HTR4, CTB-96E2.2, ANKRD26P3, GOLGA8DP, CTD-3187F8.12, S100A7A, OR1X5P, RP11-129B9.2, TBC1D21, MAGEB6B, MRPS31P1, ADAM6, RP11-382J24.2, KRT18P50, CUBNP1, AC006461.2, GRPEL2P3, PGLYRP1,
PSMC1P13, SLC28A1, MTATP6P30, FAM90A5, MARK2P15, REXO1L6P, DCAF13P2, CH507-152C13.4, ABCD1P2, THAP12P5, SLC22A8, SPATA8, KRT16P1, PLPPR5, TUBB8P3, HNRNPH1P2, RP11-467J12.2, PURG, PDCD6IPP1, CHRNA2, SHMT1P1, PRDM9, KB-1396H2.2, AKR1C8, RPS4XP19,
SPATA31E1, RP11-883G10.1, GOLGA2P8, UROC1, PIEZO1P2, BX072566.1, AL133244.1, HAPLN4, MTCO3P30, MYBPHL, MTND2P13, RP11-528A4.3, SEPTIN7P1, KIR3DL1, RP11-400K9.2, RP11-708L7.9, RP11-333A23.2, GLDCP1, WFIKKN1, MARCKSL1P1, TRAV14DV4, ELMO2P1, CICP26, XRCC6P4, RP11-302F12.2,
FIG4, RP11-674I16.1, KRT25, BCRP7, KCNV2, GOT2P2, RP11-5N19.3, RP11-4K3__A.3, CAPN14, FAM90A12, LAIR2, TERF1P5, PROX2, RP11-745H7.1, UOX, RP1-232L24.4, WFDC12, RP11-262H14.5, RP11-288K12.1, RP11-104C4.2, SEPHS1P1, OR2F1, AC010150.1, ANKRD53, RP11-102M11.1,
RP1-102E24.9, PRR23B, FCGR3B, RP11-667F9.1, CPB2, LLNLR-276E7.1, PUDPP2, TYW3, GPR32P1, RPL4P4, RP11-115A14.1, TRIL, RP11-440J4.2, FAM90A14, KRT18P24, ADGRG5, SUMO1P2, HSPD1P10, RPS18P9, POLG2, FTH1P22, CCDC87, KISS1R, LINC02881, RP11-178H8.3,
RFX8, MTCYBP14, LILRA1, UPK2, MESP1, FOXD4L5, RABIF, KB-226F1.5, TMBIM7P, DNM1P34, USP17L9P, EDAR, OR8D2, GALR3, PNPLA8, RP11-632K20.6, AK6, FZD9, DNM1P31, ADGRE3, VPS45, FOLH1B, TAS1R1, OR6C72P, INTS4P2,
PRPSAP2, GFRA3, KRTAP10-11, RP11-144O23.22, TSN, KCTD6, NPY2R, RWDD4, RPL36AP15, ZNF559, EGR4, CFAP100, CTC-451A6.5, OR2L8, AC064836.3, HPSE2, PTMAP3, NIPSNAP3A, KRR1P1, NR0B2, CABP1, PDE6H, RP11-548K12.1, EEF1E1-BLOC1S5, PHB1P15
